Transcription factor: JAZF1 (JAZF zinc finger 1)
Species: Homo sapiens
Database: ChEA3 tissue library, breast
Content: genes co-expressed with the factor in samples of this tissue

Co-expressed genes (300):
KCTD12, GNG2, STK17B, SRGN, RGCC, SH3GLB1, DUSP1, RNASE6, PPP3CC, TGFBR2, PLSCR4, RGS2, RASSF2, VSIR, CYBB, ARHGEF3, AIDA, TCEAL8, ABLIM3, MPEG1, CTSO, CCDC80, CNRIP1, C3AR1, ITGA4,
ZEB2, EVI2A, CYRIA, CD302, RECK, SNRK, FGR, LCP2, ADD3, IFNGR2, NCF2, EVI2B, RGL1, RAB8B, LAPTM5, PIK3AP1, CDADC1, RCBTB2, SAMSN1, DCN, CPVL, FKBP7, PXDC1, ELK3, CSF1R,
FSTL1, PLCL2, NDEL1, LCP1, ITGA1, GNPDA2, BCL2A1, CTSS, ALOX5AP, MSRB3, IRAK3, FAS, CSGALNACT2, EIF4E3, KLF9, SELL, EMP1, CASP1, LHFPL6, TLR4, CLEC4A, SGCB, CTSZ, CELF2, FLI1,
AIF1, TIMP2, ANK2, AC013264.1, CASP4, CSF2RB, MS4A4A, OGN, KLF6, LY96, PCDH18, STX11, SGK1, PNRC1, PELI1, ARPC2, GIMAP8, CD83, GLIPR2, KCTD10, ANGPTL1, MDFIC, GLT8D2, THEMIS2, MTMR10,
SNAI2, CAB39, SDCBP, COL14A1, CD53, ZBTB38, IFI16, EGFLAM, FBLN5, GAB3, GPX1, CREB5, DSE, NLRP3, ARHGAP31, CD99, SLC2A3, DAB2, COPS8, BMAL1, RFTN1, FBN1, TYROBP, ADA2, CAV1,
DOCK11, PROS1, LMO2, DENND5A, PECAM1, LDB2, CD1D, FBLN1, HLA-DRA, C1orf162, GIMAP7, MYADM, ITGB2, TRAV16, NCF4, BTN3A3, GIMAP6, THBD, AZI2, LRRK2, CCR1, OMD, TRPV2, CPED1, PLPP1,
C9orf72, C1S, STX12, PDGFD, WIPF1, LYZ, MSN, LRRC8C, PLAGL1, ECM2, S1PR1, SERPING1, CALD1, MFAP4, APBB1IP, MARVELD1, PEA15, TIPARP, PLEKHO2, AQP9, IL18, TGFBI, ARF4, PLXNC1, PTPRM,
IFNGR1, EIF1B, GAS7, FOLR2, BNIP2, FKBP5, PRKAG2, ZNF25, TICAM2, KLF13, PTPRC, TK2, GIMAP4, ARL2BP, SPART, CRTAP, DNAJB4, ETS1, MAFB, P2RY13, TCN2, DIXDC1, TPP1, UBE2D3, HRH2,
CYTH3, INPP1, MBNL1, VAMP3, CD93, SERPINF1, CD69, SPARCL1, LUM, PDK4, CYTIP, EHBP1, COL1A2, CTSK, LYVE1, DOCK2, PRDM1, RBMS1P1, ADPRH, MCTP1, LY86, MEF2C, IL1RN, IGFBP7, ZEB1,
RP11-343H5.4, SIGLEC9, PLEKHA2, PTPRE, PPTC7, SERINC1, CLEC10A, FOXO1, VNN2, PTGER2, CLEC3B, PXK, CD34, AKT3, ARHGAP24, IGSF10, RNASE4, SLC9A9, PPP1R18, RHOA, SVEP1, CYBRD1, AFAP1L1, JCAD, LAMA2,
LGALS1, SMAD4, UBA3, POSTN, PLPP3, RPL21P1, LILRB2, ABI3BP, TSHZ3, TIMP3, IFITM2, IL16, TXNIP, SPMIP4, TMEM35B, RPL23AP1, LAMA4, HLA-DPA1, L3MBTL3, PLN, SNX3, ADRB2, PIK3CG, ARL6IP5, FPR1,
EPB41L2, C1R, CDC42EP3, FIBIN, CFH, PALM2AKAP2, PLEK, GPR34, MSL3, RP5-1052I5.2, IRF8, SLA, TSC22D3, LPAR6, LILRB3, SMIM3, STX7, PTK2B, ANTXR1, EHD2, TMEM230, AFF1, JAM3, STOM, TAGAP
